Phenotype: cell cycle progression through the G1/S phase transition: arrested (hydroxyurea)
Species: Saccharomyces cerevisiae S288C
Database: Saccharomyces Genome Database phenotype annotations
Parent terms: is a cell cycle progression through the G1/S phase transition: arrested

Genes whose perturbation gives this phenotype (1):
- FAR11 (Far11p): null, classical genetics, human caspase-10 PMID:22782902
